substrate localization to autophagosome
Rattus norvegicus, Gene Ontology annotations

The localization process by which an autophagic substrate is delivered to a forming autophagosome.

Identifier: GO:0061753
Synonyms: substrate sequestration to autophagosome; substrate sequestration to phagophore
Parent terms: is a establishment of localization in cell; part of autophagosome assembly
Aspect: biological process
Evidence codes: IEA electronic annotation; ISO sequence orthology

Genes annotated directly (4):
- Irgq (immunity-related GTPase Q): involved in, ISO
- Smurf1 (SMAD specific E3 ubiquitin protein ligase 1): involved in, IEA; ISO
- Stbd1 (starch binding domain 1): involved in, IEA; ISO
- Tom1 (target of myb1 membrane trafficking protein): involved in, ISO

Genes annotated directly: involved in, IEA (4):
Retreg1, Bnip3, Retreg2, Retreg3
